Set: Hepatitis E
Species: Homo sapiens
Database: Enrichr library Rare Diseases GeneRIF ARCHS4 Predictions
Set type: genes associated with a disease
Resource: https://www.ncbi.nlm.nih.gov/gene/about-generif

Genes (200):
ABCD1, ACSL1, ADORA2A, AGT, AMPD3, AP5B1, APOBR, APOC4-APOC2, APOH, APOL3, APOL6, AQP9, ARAP1, ASGR2, BCL3, C1QC, C2, C3, C4A, CASP5, CCR1, CCR5, CCRL2, CD274, CD4,
CD40, CD68, CEBPB, CFB, CHMP4B, CHST15, CMPK2, CTDSP1, CTSH, CTSS, CTSZ, CYP27A1, CYTH1, CYTH4, DHX58, DTX3L, EFHD2, EHBP1L1, EHD1, ELF4, ELL, EMILIN2, EPSTI1, F11, F5,
FCGRT, FGL1, FMNL1, FURIN, GAA, GAK, GBP1, GBP2, GK, GPR132, GPR84, GRAMD1A, GRINA, GRN, HCK, HCLS1, HELZ2, HLA-A, HLA-B, HLA-E, ICAM1, IFI30, IFI35, IFIH1, IFIT2,
IFIT3, IFNGR2, IGF2R, IL10RA, IL13RA1, IL1RN, IL27, IL6R, IRF1, IRF5, IRF7, ISY1-RAB43, ITIH3, KHNYN, LACTB, LAMP1, LAP3, LAPTM5, LCP2, LGALS9, LILRB1, LILRB2, LILRB3, LILRB4, LITAF,
LRP10, LYN, MAN2B1, MAPKAPK2, MGAT1, MSC, MVP, MX1, MX2, MYD88, MYO1G, MYO9B, N4BP1, NADK, NCF2, NFKB1, NFKB2, NFKBIE, NINJ1, NLRC5, NOD2, NUCB1, OAS1, OAS2, OAS3,
OASL, OGFR, ORM2, OSCAR, PAH, PARP10, PARP12, PARP14, PFKFB3, PIK3AP1, PIK3R5, PILRA, PIM3, PLAUR, PLEKHO2, PML, PPP1R18, PRKCD, PROC, PSAP, PTPN1, RAPGEF1, RELB, RIPK1, RNF19B,
RPS6KA1, RSAD2, SBNO2, SECTM1, SELENOP, SERPINA1, SERPIND1, SERPINF2, SHFL, SIGLEC1, SIGLEC9, SLAMF7, SLC15A3, SLC43A2, SOCS1, SOCS3, SPHK1, SPI1, SQOR, SRC, STAT6, STK40, STX11, STXBP2, SUSD6,
TAP1, TCIRG1, TEP1, TGOLN2, THEMIS2, TICAM1, TLR2, TLR8, TMBIM1, TMEM127, TNFAIP2, TNFRSF14, TNFRSF1B, TNFSF10, TNIP1, TOM1, TPP1, TRAF1, TRIM25, TYMP, UNC93B1, VASP, XXBAC-BPG116M5.17, ZC3H12A, ZNFX1
